Disease: Adenocarcinoma, intestinal type
Species: Homo sapiens
Database: DisGeNET, all sources
UMLS: C0334279
Class: Neoplastic Process

Score below 0.1, mostly text-mined (23):
TP53, CDX2, EGFR, KRAS, RHOA, BMI1, CDKN2A, CTNNB1, ERBB2, HRAS, MDM2, CD99, MUC2, MUC5AC, PDGFRB, TIMP1, BECN1, SATB2, CD274, CLDN18, KRT20, LIAT1, COMMD3-BMI1
